GO term: response to dietary excess
Species: Canis lupus familiaris
Database: Gene Ontology annotations
Description: The physiological process in which dietary excess is sensed by the central nervous system, resulting in a reduction in food intake and increased energy expenditure.
Identifier: GO:0002021
Parent terms: is a response to nutrient levels; is a energy homeostasis
Child terms with annotated genes: reduction of food intake in response to dietary excess (2); diet induced thermogenesis (4)
Aspect: biological process
Evidence codes: IEA electronic annotation

Genes annotated directly: involved in, IEA (4):
CNTN2, RASAL2, STK39, WNK4

Further genes annotated to more specific terms (5):
- GDF15 (growth differentiation factor 15)
- APPL2 (adaptor protein, phosphotyrosine interacting with PH domain and leucine zipper 2)
- SORL1 (sortilin related receptor 1)
- TRPV4 (transient receptor potential cation channel subfamily V member 4)
- SCT (secretin)
